# ISWI-type Complex (GO:0031010)

Organism: Homo sapiens
Source: Enrichr library GO Cellular Component 2026
Set type: genes annotated to a Gene Ontology cellular component
Resource: http://www.geneontology.org/

Genes (13):
- BACC1 (BPTF associated chromatin complex component 1)
- BAZ1A (bromodomain adjacent to zinc finger domain 1A)
- BAZ1B (bromodomain adjacent to zinc finger domain 1B)
- BPTF (bromodomain PHD finger transcription factor)
- CECR2 (CECR2 histone acetyl-lysine reader)
- CHRAC1 (chromatin accessibility complex subunit 1)
- HMGXB4 (HMG-box containing 4)
- LUZP1 (leucine zipper protein 1)
- POLE3 (DNA polymerase epsilon 3, accessory subunit)
- RBBP4 (RB binding protein 4, chromatin remodeling factor)
- RSF1 (remodeling and spacing factor 1)
- SMARCA1 (SNF2 related chromatin remodeling ATPase 1)
- SMARCA5 (SNF2 related chromatin remodeling ATPase 5)
